GO term: 3'-phosphoadenosine 5'-phosphosulfate metabolic process
Species: Rattus norvegicus
Database: Gene Ontology annotations
Description: The chemical reactions and pathways involving 3'-phosphoadenosine 5'-phosphosulfate, a naturally occurring mixed anhydride. It is an intermediate in the formation of a variety of sulfo compounds in biological systems.
Identifier: GO:0050427
Synonyms: 3'-phosphoadenosine 5'-phosphosulfate metabolism; 3'-phosphoadenosine 5'-phosphosulphate metabolic process; 3'-phosphoadenosine 5'-phosphosulphate metabolism; 3'-phosphoadenylyl-sulfate metabolic process; 3'-phosphoadenylyl-sulfate metabolism; adenosine 3'-phosphate 5'-phosphosulfate metabolic process
Parent terms: is a sulfur compound metabolic process; is a purine ribonucleotide metabolic process; is a purine ribonucleoside bisphosphate metabolic process; is a oxoacid metabolic process
Child terms with annotated genes: 3'-phosphoadenosine 5'-phosphosulfate biosynthetic process (2)
Aspect: biological process
Evidence codes: IEA electronic annotation; ISO sequence orthology

Genes annotated directly (2):
- Sult2b1 (sulfotransferase family 2B member 1): involved in, IEA; ISO
- Sult1e1 (sulfotransferase family 1E member 1): involved in, IEA; ISO

Genes annotated directly: involved in, ISO (5):
Enpp1 Sult1a1 Sult1b1 Sult1c3 Sult2a1

Further genes annotated to more specific terms (2):
- Papss2 (3'-phosphoadenosine 5'-phosphosulfate synthase 2)
- Papss1 (3'-phosphoadenosine 5'-phosphosulfate synthase 1)
